Organism: Drosophila melanogaster
Source: TransmiR v3, ChIP-seq

Level 1: binding at a predicted promoter (1):
dme-mir-10404

Transcription factor: brk (brinker)
